TIGD1 (tigger transposable element derived 1)
Homo sapiens, ChEA3 tissue library, pancreas

Content: genes co-expressed with the factor in samples of this tissue

Co-expressed genes (300):
DDHD1, RP11-455G16.1, ZNF519, WDPCP, OLA1P3, PRDM7, RP11-153M7.3, ZC3H11D, HTRA4, HELB, CFAP69, KCNV1, ASB3, PARP15, NXNL2, CTCFL, CYSLTR1, RP11-124L9.2, RP11-307A17.2, ACSM2B, TOGARAM2, ACSM2A, RDH16, LINC00680, UTS2B,
B4GALNT2, ABCA9, RGR, CSPG4P12, TMC2, CPN2, CCDC30, TEX9, C2CD3, TPH2, PCDHA4, AL023806.1, FSIP2, CRYBB2P1, FTO, ZNF788P, PDE6A, GYG2P1, OPRM1, KYNU, RP11-646I6.3, CACNB4, MGAT4C, STK33, POLR1HASP,
HTN1, SHISA9, EFCAB12, CDKL5, SMG1P7, IGFL4, C4orf36, FAM241A, FRK, AKR1B15, GALR1, XKR4, SLC27A5, CCDC122, RP5-1000K24.2, KLRD1, KIAA2012, GTF2IP7, ANKLE1, ZNF19, DCDC1, KPNA5, SULT1B1, SULT1C5P, MTRFR,
HLA-DQA1, DYNAP, APOL4, FGF13, RP5-1063M23.3, CCDC125, PUS7L, EFCAB6, LINC02898, LDHAL6CP, TMEM212, ZNF670-ZNF695, KIF6, CLN5, TMEM182, RP11-169L17.3, CFAP92, RP11-9J18.1, KCNB1, KATNAL2, ZNF562, SFTPB, INO80C, CHP2, ACBD7,
MCF2L2, SLC2A5, MORC4, GOLGA2P5, ERVW-1, FAM221A, SLC22A25, ANKRD20A19P, TMEM45A, MTO1, GNRHR2, CA5A, RP11-551L14.4, REDIC1, KIR3DX1, SHC4, ZKSCAN3, DNM1P46, ORC4, L2HGDH, MYLK3, ALG11, SMAD2, GOLGA2P11, DNAAF4,
NTRK3, KLHL33, SIGLEC8, DNM1P51, CYB5R5, RBM28, ATXN3, HNRNPA1P54, C4BPB, TTC34, POU2AF1, GOLGA8R, POTEC, ABCA6, WTIP, GOLGA6L22, C12orf76, RP11-157L3.11, ZNF445, ASTN2, SRARP, PATE4, CDH8, GRM6, OR7E94P,
ACOT11, SAG, PPP5D1P, FER1L5, LECT2, AC008072.1, SFT2D2, ACSBG1, GLIPR1L2, HLA-L, ZNF200, ZNF37BP, ASPA, MPP4, GSTM2, ARHGAP22, MYO15A, VNN3P, MUC7, RP11-452D2.2, PLEKHD1, EPS15P1, DELEC1, ALOX12P2, SLC14A2,
RPAP2, ORC6, RPS6KA5, NOPCHAP1, HYKK, NEGR1, ZNF470, CYP4A11, CYB5R4, PEAK1, FPGT-TNNI3K, MYOM3, STRC, PPIP5K2, CYP4F8, ODF2L, HLA-V, GOLGA6L4, ADAM32, CECR7, PGBD2, RPL3L, ABCC9, CCDC169, SLC4A5,
ZBTB8B, NOS2P3, SPATA6L, PCSK5, HERC2P4, PRSS40A, KCNE1, RP11-74M13.4, STARD9, GADL1, PDZD9, ADGRD2, RP11-402K9.1, SPEF2, RP11-216M21.1, DNAH11, WFDC1, CORIN, FBXO24, NEDD4, RP11-10O17.1, CHRNA7, RNFT2, ADCY2, PLA2G4D,
RP11-484L7.2, LCLAT1, OPHN1, KLF8, GRIN2B, OR11A1, CASP10, ARHGAP28, MRPS5, EPB41L4A, AP4S1, SLCO1A2, GRAMD4P3, SLC1A6, TPM3P9, FAM47E, FAM169BP, CCDC27, GSG1, LTO1, ZNF549, CNGB1, ABCA13, REXO1L1P, TPCN2,
ZNF37A, ZNF426, SEPTIN7P2, RP11-726G1.1, TTC7B, ANKRD20A3P, AC017081.1, AC017081.3, CAPS2, WHAMMP3, MYORG, CFAP74, ZNF385C, KLK2, CATSPERG, ZNF471, POTEI, CCL16, USP6, AC073333.1, AGBL1, RP11-98J23.1, RP11-104H15.12, ADH4, UNC80,
ZNF891, EPPIN, RP11-111M22.2, ARL17A, ZNF773, CMSS1, ADGB, MED9, ZNF382, NIBAN3, XKR5, KCNG4, ADGRE2, KHDC1, PDE12, KIAA1328, SPATA31B1P, ZNF506, COL20A1, SYNPO2L, CYP2E1, KIN, CTD-2311M21.2, CYP4A22, SUCLG2P4
